Fusarium equiseti: curated Gene Ontology annotations
Source: UniProt-GOA
Evidence codes: IDA direct assay; ISS sequence or structural similarity; TAS traceable author statement

nonribosomal peptide biosynthetic process (biological process, GO:0019184)
- ESYN1 (Enniatin synthase): involved in, TAS PMID:8483420

acid-amino acid ligase activity (molecular function, GO:0016881)
- ESYN1: enables, ISS

methyltransferase activity (molecular function, GO:0008168)
- ESYN1: enables, IDA PMID:10887181; enables, IDA PMID:7601090
